# aspartate transmembrane transport

Organism: Homo sapiens
Source: Harmonizome dataset GO Biological Process Annotations 2023
Set type: biological process
Association: gene-biological process associations from curated gene annotations
Measurement: association by literature curation

The directed movement of aspartate, the anion of aspartic acid, into, out of or within a cell, or between cells, by means of some agent such as a transporter or pore. (Gene Ontology, GO_0015810)

Genes (10):
- LRRC8D (leucine rich repeat containing 8 VRAC subunit D)
- LRRC8E (leucine rich repeat containing 8 VRAC subunit E)
- SLC1A1 (solute carrier family 1 member 1)
- SLC1A2 (solute carrier family 1 member 2)
- SLC1A3 (solute carrier family 1 member 3)
- SLC1A6 (solute carrier family 1 member 6)
- SLC25A12 (solute carrier family 25 member 12)
- SLC25A13 (solute carrier family 25 member 13)
- SLC25A18 (solute carrier family 25 member 18)
- SLC25A22 (solute carrier family 25 member 22)

Link: http://amigo.geneontology.org/amigo/term/GO_0015810
